Organism: Pseudomonas aeruginosa PAO1
Source: Gene Ontology annotations
Aspect: molecular function
Evidence codes: IBA biological aspect of ancestor; IEA electronic annotation

Genes annotated directly (1):
- ubiH: enables, IEA; IBA

GO term: 2-octaprenyl-6-methoxyphenol hydroxylase activity
Catalysis of the reaction: 2-methoxy-6-(all-trans-octaprenyl)phenol + H+ + NADPH + O2 = 2-methoxy-6-all-trans-octaprenyl-1,4-benzoquinol + H2O + NADP+.
Identifier: GO:0008681
Parent terms: is a oxidoreductase activity, acting on paired donors, with incorporation or reduction of molecular oxygen, NAD(P)H as one donor, and incorporation of one atom of oxygen
